GO term: collagen catabolic process
Species: Mus musculus
Database: Gene Ontology annotations
Description: The proteolytic chemical reactions and pathways resulting in the breakdown of collagen in the extracellular matrix, usually carried out by proteases secreted by nearby cells.
Identifier: GO:0030574
Synonyms: collagen breakdown; collagen catabolism; collagen degradation
Parent terms: is a catabolic process; is a collagen metabolic process
Aspect: biological process
Evidence codes: IBA biological aspect of ancestor; IDA direct assay; IEA electronic annotation; IGI genetic interaction; IMP mutant phenotype; ISO sequence orthology; ISS sequence or structural similarity

Genes annotated directly (15):
- Ctsl (cathepsin L): involved in, IDA PMID:10716919
- Retreg2 (reticulophagy regulator family member 2): acts upstream of or within, IMP PMID:34338405
- Mmp9 (matrix metallopeptidase 9): acts upstream of or within, IDA PMID:9291580 | involved in, IBA; ISO; IEA
- Mrc2 (mannose receptor, C type 2): involved in, IEA; ISO
- Mmp13 (matrix metallopeptidase 13): acts upstream of or within, IDA PMID:15563592 | involved in, IMP PMID:17987127; IBA; IEA; ISO
- Retreg1 (reticulophagy regulator 1): acts upstream of or within, IMP PMID:34338405
- Prss2 (serine protease 2): involved in, ISS
- Mmp16 (matrix metallopeptidase 16): acts upstream of or within, IDA PMID:18022611; IGI with Mmp14 PMID:18022611 | involved in, IBA
- Ctsb (cathepsin B): involved in, IEA; ISO
- Retreg3 (reticulophagy regulator family member 3): acts upstream of or within, IMP PMID:34338405
- Mmp14 (matrix metallopeptidase 14 (membrane-inserted)): acts upstream of or within, IGI with Mmp16 PMID:18022611 | involved in, IBA
- Mmp11 (matrix metallopeptidase 11): acts upstream of or within, IDA PMID:18622425 | involved in, IBA
- Mmp2 (matrix metallopeptidase 2): acts upstream of or within, IMP (has input Col1a1) PMID:17440987 | involved in, IBA; ISO; IEA
- Ctsk (cathepsin K): acts upstream of or within, IMP PMID:19834056; ISO PMID:19834056 | involved in, IEA; ISO
- Ctss (cathepsin S): involved in, IEA; ISO

Genes annotated directly: involved in, IBA (14):
Mmp23 Mmp25 Mmp3 Mmp1b Mmp19 Mmp21 Mmp10 Mmp7 Mmp24 Mmp15 Mmp8 Mmp20 Mmp17 Mmp12

Genes annotated directly: involved in, ISO (6):
BC051665 Cts3 Cts8 Ctsj Ctsm Plg
